Gene list: hsa-miR-4271
Species: Homo sapiens
Database: Harmonizome dataset TargetScan Predicted Nonconserved microRNA Targets
Link: http://www.targetscan.org/cgi-bin/targetscan/vert_70/targetscan.cgi?mirg=hsa-miR-4271
Set type: microRNA
Association: target gene-microRNA associations predicted using nonconserved miRNA seed sequences
Measurement: association by computational motif search

Genes (774):
MOXD1 SPOCK3 SCNN1A GUCA1C NEUROG2 LARGE1 ZNF548 ZDHHC14 DYNAP MAML2 TMEM131 DDX47 CD207 DCHS2 PURG PAMR1 HDAC1 HDAC8 DGKB GRK6 RNF14 IVL MINPP1 RAD52 CD24
IFIT1B MDK CT55 OPN5 TTC21A CNOT8 HCFC1R1 PXN ARPIN TMOD2 RUFY2 RGSL1 ARGFX LIPT2 CNTNAP3 GSDMA KIAA0319 CD177 SDHC VCF2 UACA APOL4 CXCL13 HINFP HTR1D
MKRN2 POLR2K ST8SIA6 STAMBP S100A14 MARCKSL1 TMEM38A FGFR2 TSFM FEV RNASEH2A BCKDHA CC2D2A SLC4A7 EME1 MFN1 ATF5 LZTS3 TSEN15 P2RY4 R3HDM2 TJP2 TMEM69 SFTPA1 RAD18
KCNA1 SPATA12 MMS19 PPP1R18 MBD3L3 MAPK10 SPCS3 ADO MBD3L5 LAMB4 ABHD5 SIRPB1 DDN GSTM5 TCHH DARS2 JMJD8 PATL2 QKI NFASC MBD3L4 SELENOM ADRB3 WDFY1 TRIM40
DENND5B ENTHD1 ABCF1 AQP1 MBD3L2 SUMF1 CHP1 RNF39 BCL2L15 SLC25A32 CCL5 SELENOW KEAP1 ACRV1 SUMO2 WDTC1 TMCO4 UBL7 HMOX1 CPNE5 LRG1 FZD8 PKNOX2 TFAP2D SRRM2
STRA13 GSPT2 SNX9 HHLA2 DNAAF19 PI16 INO80B MBOAT7 GNPAT JCAD SFTPA2 ABCC10 ANO5 TMEM43 WAS DOK1 LY6D TPRX1 PLA2G12A MAGOHB JTB THRA GPA33 TNFSF9 ADRA2A
PNOC FKBP5 TMEM35A BNC2 MINK1 NOTCH3 COPG1 LGMN CCDC137 PLEK2 PDZK1IP1 DNMBP SAT2 PRRT4 ARSI FOXRED1 EGR1 PCDH7 SMARCC2 FIBIN COX5A ZC3H10 ZNF223 HLA-G RBPJ
NR1I3 CYP2B6 EFCC1 MAX FAM25A SUSD2 ATN1 BCL2L1 ZNF496 ISX BARHL2 CFAP210 TCF7L1 ALPL SH3KBP1 TAP2 ANAPC13 PRR11 PROP1 UNC5B CLCN6 PREP DUSP23 DPYSL5 SHE
GLIPR1 PRKCG ZNF703 CACNG1 ZNF512 KCNJ10 CLDN9 HMBOX1 SENP8 MXRA5 MAFG RUSC1 TAPBPL TESK2 FBXO21 MMRN2 IQSEC2 CLEC2D POLR1G CAMK1G MIER3 PEX5L WDR55 CRX SYN2
USP46 RAB3A IFFO1 TREM1 EIF4EBP1 ZWINT RAMP2 TFB1M SMDT1 FAM25C MPL SHISA7 FAM25G TOMM40L CANT1 CIC PDGFB FBXO2 VAMP1 IGSF11 FLJ45513 KRT86 MLF1 DTD2 NPSR1
DNAJC21 WDFY4 EIF5B COPS7B BCL11A KLHL5 ZEB1 DOK4 MEOX1 ASF1A MAZ MAN2C1 GHDC KLC4 PRSS33 DUSP4 MAPK1 TSKU UBXN10 FAM25BP UBE2L3 CDA LINC02902 TAGLN2 PCED1B
TMT1B CRISP1 ARPP19 FOXD2 MAT1A KRT17 CHST14 SPRR4 HUWE1 FBXO44 CYSLTR2 QSOX2 EIF4H NCSTN VAX2 CEACAM19 TMEM176A VPS13B SCRT2 DGAT2 ALDH3B1 CDC42BPB PRAF2 ADAMTS14 TNS1
DYNLRB1 ZNF551 PTPN22 ZBTB20 PPHLN1 FEM1A METTL21A KCNIP2 FAM135B MMP15 SLC28A3 POGZ IL11 GIT1 RIOX2 LUZP1 CEND1 TBR1 MEF2D ZAP70 SEH1L SORBS3 JPH4 BCR PDYN
TTBK1 IER5 TM9SF1 BMP1 PAK6-AS1 RGR C19orf84 MFAP4 PYGB SPAG6 CNKSR3 DERL3 PABIR1 STEAP3 SEMA4F TRMT44 CHRNB2 SSH1 ARPP21 ZNF75D ALPP PTK7 LONRF3 FNBP1L ARB2A
SLC39A13 NDUFB11 CWC15 CALU PLCD4 LGR4 DAPL1 FAM107A WDR77 SLFN11 FGF19 KCNJ14 AQP5 FAM50B ANKRD13C-DT ACOT1 SRARP LCE2D HHIPL1 PMM2 SIPA1L3 RAB3IL1 CFAP410 ASPDH SLC26A9
CHRNE LIMS2 SWAP70 SFXN2 CD34 KDM4A UBALD2 ATF7 DHCR7 XPO7 ADAMTSL1 ZC3H12B POLN ALPG RRAGA TFE3 ITGA7 RALY FRA10AC1 BICD2 UCP3 STRN4 CBY2 MPRIP MAP3K14
SLC25A45 RHOF HEATR3 NUP205 ASB11 ABHD14B CCHCR1 NFAM1 CD209 SLC6A3 CRAMP1 SPRY1 CD151 SLC25A47 EDC3 MAPK15 SPHKAP APOL6 PUM1 RNASE7 XYLB EBF3 JUP KCNN3 TEAD3
SLC8A3 PLEKHS1 TADA2B TMEM150A SLC25A29 TRMT2B MMAB NR2C2AP CABP5 IST1 KCNH4 SLITRK1 CARNS1 OGFR AKNAD1 RBFA OTUB1 PWWP2B SULF1 PATL1 RND2 RNF208 TNRC6A ZXDC PAGR1
TRIM29 LUZP4 ALDH18A1 HDLBP ARHGAP36 PARS2 KRTAP10-7 LPIN2 FABP3 TBX19 LAD1 FUNDC2 PLPBP HMGA1 GFAP IQGAP3 NAA50 NECTIN1 CALN1 AK2 GOLGA2 RAB5B RGMA PKLR CTTN
SNAI1 CD99L2 LRRC75A PRMT8 FAM170B KPRP NPL KLK4 SUPT4H1 PRDM15 PHF8 RAD50 CAPN11 CBX4 SEPTIN3 NLGN3 KMT2D DPY19L1 FAM171B TERT BTBD7 MPZL3 SOX12 SCGN TPSB2
FTO IGFBP4 MAGEC2 C1QTNF2 DNMT3B ESPNL LYST GLCE PNPLA3 VSIG1 EIF5AL1 YOD1 PREPL ZNF24 SPRY4 MS4A15 AMFR NKG7 EYA2 CDC42EP1 HCLS1 SV2A HHEX CLTC C2CD2L
HNRNPUL1 TBC1D13 ZIC3 PCSK6 GRM4 PARD6G SPEN NT5M PRPF40A REM2 RNASE13 TRIM41 DTNA TOMM34 KLF6 DUSP3 ADIPOR2 TTC38 SRC KLHL9 SRSF2 JADE1 CIMIP5 VPS13D XKR9
ZNF440 SCAMP5 SCAMP4 RABL2A DTX2 MAPK3 FCAR SLC2A4 PM20D1 ZMYM3 DMBX1 GIMAP7 KIF21B USB1 IGSF8 OAF NCAPH2 PRADC1 RTEL1 NRIP3 APOBEC4 COG6 WDR46 CHI3L1 CHRAC1
SFRP5 SLC6A1 CLIC4 ACAP3 DHRS12 TMEM106B CNOT6L TPD52L3 SNTB2 TMPRSS3 MAVS IGDCC3 DNAJC30 SNX1 PDXK CNGB1 DBNL LGALS8 PBX2 CYP27B1 DNAAF9 LINGO3 ZBTB39 GABARAP RRM2B
SYP EP300 MYBPH BEAN1 OSBP LINGO1 MOCS1 NUB1 PPME1 TEPSIN ARHGAP27 SPRED1 CDS2 ASIC1 ARL15 RABL2B PTPA TSPAN33 SYT12 DYNLT3 NUCB1 SOD3 NACC2 AEN TNPO3
TTC9B ITGA11 CASKIN2 RERG ARHGAP19 PHF12 CSNK1G1 PACSIN1 BCL9L GSKIP MIDN ZCCHC3 TOMM6 CBR4 SELPLG MMS22L SOX7 NCALD HEPACAM POF1B HOXD13 MYCL ATP5MF-PTCD1 AP1M1 IGLON5
ECE1 BAIAP3 CHAD C1orf115 PAX1 LRPPRC CELF2 CTF1 HPCAL4 CDSN DCAF7 PTCD1 TRADD FBXW8 TOR2A WFDC6 MIER2 NDUFA10 LGR6 ETNK2 ZSCAN26 EI24 USH1G MMP19 RNF11
PPP3CC NGEF KAT6A HCCS CHST6 RUFY3 MARCHF6 GJB4 SLC23A2 AGAP2 FAM120C PLOD1 AK1 WNT5A ANKZF1 AGMO USP51 CLEC2L CNNM1 FOXO3 SSX2IP MRPS2 PDPN HNMT FKBP1A
LCN10 ELOVL6 EIF2AK1 DRC3 PCDHA9 CBLN1 GAB2 CERT1 PLAA KLK3 SLC6A11 NMT1 LZTS1 ZCCHC13 TCP11L1 ATP6V0A1 KHNYN FASTK ACLY AGRN AREL1 CNTNAP3B WBP11 ACBD4 DDX17
TTC3 WNT7B CDC42EP2 VPREB3 TRAF6 WSCD2 EVA1B AMER1 CACNB1 KBTBD11 CFAP263 TBC1D24 SLC25A18 SPTAN1 ARL2BP DPPA4 LGI2 GNAQ RIC8B MRPS18C UNC5A SORT1 ODAD1 DMAC2 NUMBL
MAPT RASD2 ASCC2 STARD7 AGO1 PAF1 AOPEP ZMYND12 SCUBE1 GLUL CDKN2C TTLL11 ALG13 AQP6 PLEKHG5 SPATA31D3 ANKRD17 ACY1 MRPL10 TMPRSS13 TOMM40 GP5 MID2 HCFC1
